Tlr2
Rattus norvegicus, miEAA, miRTarBase mature

microRNAs (2):
- rno-miR-144-3p
- rno-miR-344b-1-3p
